Organism: Xenopus laevis
Source: Gene Ontology annotations
Aspect: molecular function
Evidence codes: IEA electronic annotation

Genes annotated directly (2):
- gne.L: enables, IEA
- gne.S: enables, IEA

GO term: N-acylmannosamine kinase activity
Catalysis of the reaction: ATP + N-acyl-D-mannosamine = ADP + N-acyl-D-mannosamine 6-phosphate.
Identifier: GO:0009384
Parent terms: is a phosphotransferase activity, alcohol group as acceptor; is a carbohydrate kinase activity
